Organism: Homo sapiens
Source: Enrichr library Rummagene signatures
Set type: gene sets mined from supplementary tables of open-access papers
Resource: https://rummagene.com/

Labelled down (233):
CMTM8 SLC35F3 SYT14 NOS1AP RIMBP2 GPC1 TASP1 TIAM1 BCL2 NETO2 SHC3 GBF1 CYRIB ATR KLF12 KIAA0232 MAST4 VPS35L DNMT3A PTPRE MICAL2 SPRED2 RNF24 SFPQ ITFG1
BAALC GSK3B PRKG2 COL25A1 MACF1 ETV6 PGP TANGO6 TEAD1 NLGN1 CENATAC GAB4 HDAC4 WSB1 HDAC8 PDZRN4 HOMER1 NAALADL2 BRAF ARIH2 MAPK8 DPH6 STRBP SLC13A3 ILDR2
PEX5L APC PCM1 RNF111 SLC8A3 SH3PXD2A HECTD2 AKAP8L UNC13A SIPA1L1 PTPRO ZNF608 KCND3 CDH9 TRANK1 PCNX4 GAP43 CACNA1A SORBS2 SIL1 SRRM4 QTRT1 MAP1LC3A BABAM2 MPPED1
MATCAP1 PDE4B WLS OSBP2 PRMT8 GPR137C SHANK2 FHOD3 NFE2L2 RANBP17 ZKSCAN1 HGSNAT RASA2 ZNF518A ATXN1 ACYP2 RCAN2 CCDC57 UBAC2 TBC1D22A PTPRJ TOX3 PLPPR4 NEO1 CDC14C
TARBP1 PIGL MTSS1 GAB2 VPS9D1 NFX1 SERGEF DNM1 GABBR2 RASGRF2 ANKRD44 SCAMP5 MROH1 TMEM132D EVA1C TRAPPC9 LRRN2 GRIP2 SOX5 CACNG3 ULK4 TFCP2 TMEM178B ANKAR TOX2
TYW1 MPDZ PRKCE JARID2 SPRED1 ITGA9 GATAD2B DLGAP4 SREBF2 ALK ATP2B2 TMEM108 FRMD4B R3HDM2 SCN2A TULP4 TMCC1 EYA4 ELAPOR1 CAMK1D SLC24A3 ICA1 GRID1 PDE8A TDRD3
INVS ZFR2 ZHX3 MAPK8IP3 SLC4A8 FAM110B LRRFIP1 BICDL1 GGT7 KIAA1217 PRKRIP1 OSBPL10 NTRK3 TLK1 CYFIP1 CPLANE1 PHKB FNBP4 DENND2B GRIA3 PLXNA4 VPS53 SUMF1 UGGT2 MNAT1
ARHGAP10 ZBTB20 GMDS BDH1 GALNT11 ZNF462 NEK10 GABRB3 SIPA1L3 KLHL32 PTCHD4 LRP8 SCFD2 PTPN9 MLLT10 CYTH3 PCNX2 SCLT1 SCAI TRAK1 TYW1B BACH2 KLHDC10 PDE7A CDC14B
SPATA7 OSBPL6 TRIM67 ANO4 CLEC16A SUGP2 WDPCP EML6 GIT2 TCAIM ANTXR1 EXOC7 INO80 GRAMD1B HSD17B4 BCAS3 KCNIP1 RIC3 PRKCB DAB1 PITPNC1 MAP3K13 CNTNAP5 DLC1 RPH3A
ENAH DNAAF9 SPIDR SAMD4A RABGAP1L ADCY2 MARCHF4 CCSER2

Gene list: PMC9710780-pone.0278155.s001.xlsx-Down-reg DEG-In-SST
Study: PMC9710780
